# Regulation of miRNA Metabolic Process (GO:2000628)

Organism: Homo sapiens
Source: Enrichr library GO Biological Process 2026
Set type: genes annotated to a Gene Ontology biological process
Resource: http://www.geneontology.org/

Genes (9):
- SMAD3 (SMAD family member 3)
- HRAS (HRas proto-oncogene, GTPase)
- BMP4 (bone morphogenetic protein 4)
- TGFB1 (transforming growth factor beta 1)
- RELA (RELA proto-oncogene, NF-kB subunit)
- DDX5 (DEAD-box helicase 5)
- RC3H1 (ring finger and CCCH-type domains 1)
- NFKB1 (nuclear factor kappa B subunit 1)
- RC3H2 (ring finger and CCCH-type domains 2)
